Organism: Homo sapiens
Source: Harmonizome dataset HMDB Metabolites of Enzymes
Set type: metabolite
Association: protein-metabolite associations by manual literature curation
Measurement: association by literature curation

Genes (34):
- APOA1 (apolipoprotein A1)
- APOA4 (apolipoprotein A4)
- APOA5 (apolipoprotein A5)
- APOB (apolipoprotein B)
- APOC3 (apolipoprotein C3)
- APOE (apolipoprotein E)
- CD36 (CD36 molecule (CD36 blood group))
- CEL (carboxyl ester lipase)
- CES1 (carboxylesterase 1)
- CETP (cholesteryl ester transfer protein)
- CPT1A (carnitine palmitoyltransferase 1A)
- CPT1B (carnitine palmitoyltransferase 1B)
- CPT2 (carnitine palmitoyltransferase 2)
- DGAT1 (diacylglycerol O-acyltransferase 1)
- DGAT2 (diacylglycerol O-acyltransferase 2)
- LIPA (lipase A, lysosomal acid type)
- LIPC (lipase C, hepatic type)
- LIPE (lipase E, hormone sensitive type)
- LIPF (lipase F, gastric type)
- LIPG (lipase G, endothelial type)
- LPL (lipoprotein lipase)
- MGLL (monoglyceride lipase)
- MOGAT1 (monoacylglycerol O-acyltransferase 1)
- MOGAT2 (monoacylglycerol O-acyltransferase 2)
- MOGAT3 (monoacylglycerol O-acyltransferase 3)
- MTTP (microsomal triglyceride transfer protein)
- P4HB (prolyl 4-hydroxylase subunit beta)
- PLB1 (phospholipase B1)
- PNLIP (pancreatic lipase)
- PNLIPRP1 (pancreatic lipase related protein 1)
- PNLIPRP2 (pancreatic lipase related protein 2 (gene/pseudogene))
- PNPLA3 (patatin like domain 3, 1-acylglycerol-3-phosphate O-acyltransferase)
- PNPLA4 (patatin like domain 4, phospholipase and triacylglycerol lipase)
- SLC27A1 (solute carrier family 27 member 1)

Gene list: TG(15:0/18:2(9Z,12Z)/20:3n6)
Link: http://www.hmdb.ca/metabolites/HMDB43412
